Organism: Homo sapiens
Source: Enrichr library DepMap CRISPR GeneDependency CellLines 2023
Set type: genes whose CRISPR knockout reduces the fitness of a cancer cell line
Resource: https://depmap.org/

Genes (390):
AARS2 ACTN1 ADAT3 AGBL3 AIFM1 AKIRIN1 AKR1B15 ALG10B ALG5 ALG6 AP5M1 ARHGAP11A ARHGEF28 ARHGEF7 ARID2 ARPC2 ARPP19 ASCC3 ASNS ATAD5 ATP23 ATP5MC1 ATP5ME ATP5MG ATP5PO
ATXN10 BARD1 BCS1L BET1 BIRC6 BMAL1 BMP4 BNIP3 BOLA3 BRAT1 BRD7 C1QBP CAD CAMLG CAND1 CBLN4 CCDC144A CCDC175 CCNC CCP110 CDK6 CDK8 CEP135 CEP152 CEP295
CHCHD3 CIMAP3 CIT CKAP2 CLCC1 CMC1 CNN1 CNOT7 CNOT9 COA3 COA5 COA7 COIL COQ2 COX14 COX4I1 COX6B1 CPAMD8 CRIPT CROCC CUL2 CWC25 CYB5R4 DCUN1D4 DEFB129
DERL1 DERL2 DHX30 DLGAP5 DLST DNAJA1 DNLZ DOLPP1 DROSHA DUXA E2F3 EAF1 EED EEF1A1 EFR3A EGFR EIF4E2 ELOF1 ENDOG ENO1 EPOP ERLN FAAP24 FAM220A FAR2
FARS2 FASN FBXO11 FCGR1A FKBPL FMNL1 FOLH1 FOSL1 FOXO3B FUBP1 GET1 GFM2 GJA3 GLMN GLRX5 GOLT1B GRAP GRN GSTM2 GTPBP10 GUCA2A H3-4 HDAC2 HEXIM1 HNRNPA1
HNRNPF HSBP1 HSD17B10 HSF1 HTRA2 ICE2 IDH3A IGLON5 ILK INS INTS14 INTS4 IQCB1 ISCA1 IST1 ISYNA1 ITGA3 ITGB1 JUNB KAT2A KATNB1 KCNA10 KCNE3 KDM8 KIF14
KIF22 KLF17 KNTC1 KRABD5 KRT8 LAMTOR4 LARS2 LCE1F LCE2C LCE3C LCMT1 LEMD2 LENG8 LGSN LIAS LIN9 LMOD3 LRRC37B MAP3K7 MAPK1 MAPK1IP1L MAPRE1 MBTD1 MCMBP MED19
MED23 MED24 MED7 MPRIP MRM2 MRPL11 MRPL14 MRPL16 MRPL17 MRPL18 MRPL19 MRPL2 MRPL20 MRPL24 MRPL28 MRPL3 MRPL47 MRPL48 MRPL54 MRPL58 MRPS18B MRPS2 MRPS25 MRPS27 MRPS33
MRPS35 MRPS6 MS4A7 MTFMT MTG1 MTRF1L MXRA7 MYL6 NASP NDE1 NDUFA13 NDUFAF3 NDUFB1 NDUFB4 NDUFS2 NDUFV1 NFU1 NIT2 NME2 NOSIP NPEPPS NSMCE1 NSUN4 OLA1 ORC2
ORC3 PARS2 PDCL3 PDZK1IP1 PIGH PIGY PLAAT5 PLEKHD1 PLEKHH1 PNISR PNKP POLR1G POLR2M PPCS PPME1 PPP2R2A PPY PRKAG1 PRKRIP1 PSEN1 PSMF1 PSMG1 PSRC1 PTCD1 PTDSS1
PTK2 PTP4A1 PTP4A2 PTPN1 PTRH2 QRSL1 RAB6A RAD51B RANBP1 RARS2 RASGRP2 RBIS RBM10 RBSN RDH12 RELA RGS13 RGS6 RHOJ RNASEK RNF123 RPL13A RPL15 RPL21 RPL23A
RPL35A RPL36A RPL6 RPL7L1 RPP25L RPRD1B RPS10 RPS2 RPSA RRAGA RRAGC RRN3 RSPH9 RTRAF RTTN SCG5 SCYL1 SDHAF2 SDHB SELENOK SEPHS2 SETDB1 SFTA2 SHC1 SHLD2
SLC25A25 SLC25A5 SLC2A1 SLC39A10 SLC4A7 SLC5A5 SLC6A4 SMARCA4 SMG1 SMIM7 SMS SNRPA SNRPD3 SNX15 SOS1 SPINK14 SPRR1B SRSF5 STAMBP STX4 STXBP3 SUGP2 SUMO2 SUZ12 SVBP
SYNPO2L TADA2A TADA2B TAF6L TAFAZZIN TBC1D28 TEAD1 TEFM THOC6 THRAP3 TKT TMEM41B TMEM92 TNPO1 TOMM20L TOMM70 TPRKB TRAF2 TRIP13 TRMT10A TRMT10C TRMT6 TUBB4B TUBE1 TWF1
TXNRD1 UBA5 UBA6 UBE2G2 UBE2H UBE2K UBE2S UBE2V1 UFM1 UGP2 UGT2B15 UMPS UQCRB UQCRQ USP18 USP30 VMA21 VNN2 VPS45 VPS4A VTI1B WAC WDR36 WDR70 WDR73
XRCC4 YIPF3 YME1L1 YPEL1 ZCCHC14 ZEB2 ZFP36L1 ZFP69 ZFYVE26 ZNF285 ZNF593 ZNF684 ZNF730 ZNF91 ZNF99

Gene list: HSC-4
